spinal muscular atrophy, type III
Homo sapiens, GenCC gene-disease validity submissions

Identifier: MONDO:0009672

Genes (2):
- SMN2 (survival of motor neuron 2, centromeric): moderate (autosomal recessive, PanelApp Australia)
- SMN1 (survival of motor neuron 1, telomeric): strong (autosomal recessive, Genomics England PanelApp); supportive (autosomal recessive, Orphanet) PMID:20301526
